Organism: Homo sapiens
Source: miEAA, GO Annotations indirect mature

microRNAs (40):
- hsa-miR-1200
- hsa-miR-1236-5p
- hsa-miR-1238-5p
- hsa-miR-1245b-5p
- hsa-miR-1252-5p
- hsa-miR-125b-5p
- hsa-miR-1294
- hsa-miR-145-5p
- hsa-miR-1538
- hsa-miR-155-5p
- hsa-miR-16-5p
- hsa-miR-186-3p
- hsa-miR-1915-5p
- hsa-miR-296-3p
- hsa-miR-3136-3p
- hsa-miR-3142
- hsa-miR-3174
- hsa-miR-320a-3p
- hsa-miR-423-3p
- hsa-miR-4324
- hsa-miR-4476
- hsa-miR-4481
- hsa-miR-4489
- hsa-miR-4493
- hsa-miR-4508
- hsa-miR-4533
- hsa-miR-4650-5p
- hsa-miR-4745-3p
- hsa-miR-4745-5p
- hsa-miR-4747-3p
- hsa-miR-4755-3p
- hsa-miR-4758-5p
- hsa-miR-4765
- hsa-miR-4781-5p
- hsa-miR-544b
- hsa-miR-6876-5p
- hsa-miR-7-5p
- hsa-miR-7155-3p
- hsa-miR-744-5p
- hsa-miR-921

microRNA set: prostaglandin catabolic process (GO:1905344)
